microRNA set: UACCUUU
Species: Mus musculus
Database: miEAA, miRBase Seed family mature

microRNAs (1):
mmu-miR-3061-3p
